Organism: Gallus gallus
Source: Gene Ontology annotations
Aspect: biological process
Evidence codes: IEA electronic annotation

Genes annotated directly (2):
- CHRNA1 (cholinergic receptor nicotinic alpha 1 subunit): involved in, IEA
- CHRND (cholinergic receptor nicotinic delta subunit): involved in, IEA

Further genes annotated to more specific terms (14):
CHRNG STAC TNNC1 VPS35 TNNT3 SYNM TNNI3 TCAP MB TNNC2 VTI1A TNNI2 MAP1A LOC107050760

GO term: musculoskeletal movement
The movement of an organism or part of an organism using mechanoreceptors, the nervous system, striated muscle and/or the skeletal system.
Identifier: GO:0050881
Parent terms: is a multicellular organismal movement; is a neuromuscular process
Child terms with annotated genes: skeletal muscle contraction (13); voluntary musculoskeletal movement (3)
